Disease: tyrosinemia
Species: Homo sapiens
Database: Alliance of Genome Resources disease annotations
Description: An amino acid metabolic disorder that involves impaired break down of the amino acid tyrosine.
Identifier: DOID:9275
Synonyms: FAH deficiency; fumarylacetoacetase deficiencies; fumarylacetoacetase deficiency; fumarylacetoacetase deficiency disease; fumarylacetoacetase deficiency diseases; Hereditary Tyrosinemia
Parent terms: is a Metabolic Brain Diseases, Inborn; is a amino acid metabolic disorder
Child terms with annotated genes: tyrosinemia type II (1); tyrosinemia type I (1); tyrosinemia type III (1); hawkinsinuria (1)
Evidence codes: IAGP association of genotype and phenotype

Associated genes (1):
- TAT (tyrosine aminotransferase): implicated, IAGP PMID:1357662

Further genes annotated to more specific terms (2):
- FAH (fumarylacetoacetate hydrolase)
- HPD (4-hydroxyphenylpyruvate dioxygenase)
